GO term: beta-N-acetylgalactosaminidase activity
Species: Mus musculus
Database: Gene Ontology annotations
Description: Catalysis of the hydrolysis of terminal non-reducing N-acetyl-D-galactosamine residues in N-acetyl-beta-D-galactosaminides.
Identifier: GO:0032428
Parent terms: is a beta-N-acetylhexosaminidase activity
Aspect: molecular function
Evidence codes: ISO sequence orthology

Genes annotated directly (1):
- Gm2a (GM2 ganglioside activator protein): contributes to, ISO
